# tRNA C5-cytosine methylation

Organism: Sus scrofa
Source: Gene Ontology annotations
Aspect: biological process
Evidence codes: IEA electronic annotation

The process whereby a cytosine in a tRNA is methylated at position 5 of the cytosine.

Genes annotated directly (1):
- NSUN6 (NOP2/Sun RNA methyltransferase 6): involved in, IEA

Further genes annotated to more specific terms (3):
A0A5G2QJQ4 NSUN2 NSUN3

Identifier: GO:0002946
Parent terms: is a tRNA methylation
Child terms with annotated genes: tRNA wobble base cytosine methylation (3)
